# CAMTA1 (calmodulin binding transcription activator 1)

Organism: Homo sapiens
Source: ChEA3 tissue library, heart
Content: genes co-expressed with the factor in samples of this tissue

Co-expressed genes (300):
NDUFA6, PPP2CA, MRPL32, MPC2, APOO, PDHB, HIKESHI, COX5A, MRPL22, FKBP3, HMGN3, SMIM19, MTX2, NDUFB4, VDAC2, UQCC2, SELENOK, HABP4, MRPS11, PMPCB, ATP5MF, RPF1, ATP5PO, DNAJC19, MDH2,
ATP5PF, MGST3, NDUFC1, PCBD1, NDUFA12, RAB4A, XTBD1, ATP5MG, MRPS17, MSRB2, POLR2I, ATP5IF1, SOD1, TMEM242, MRPL57, ZFAND6, RNF5, MRPL21, NDUFB8, SKP1, ETFA, ATP5MJ, HIGD1A, COX6B1, CIAO2A,
ANAPC16, CISD1, MGST2, MRPL16, NDUFS5, ISCA2, PFDN1, NDUFB5, NDUFA3, PCMT1, UQCRB, COA3, PDHA1, UQCRFS1, CLYBL, EID1, SPRYD7, FDX1, COA5, FXN, COX4I1, TIMM8B, SNRPN, VAMP2, PEBP1,
COX5B, CMAS, QDPR, ACOT13, NDUFB3, PARK7, MTRES1, NDUFB10, PSMA3, CNBP, EIF3K, GNG5, MRPL15, GRPEL1, PLPBP, RBM17, SNX3, GTF3A, SDHAF4, SELENOW, TIMMDC1, NIT2, LDHB, RHEB, DMAC1,
RAB12, THOC7, SUCLG1, NDUFAF3, SDR39U1, HINT2, UXT, ATP5F1B, PIGP, PARL, MRPL40, MFF, VDAC1, MRPL20, LAMTOR5, NDUFB11, HIBADH, SNU13, MRPL10, UBQLN2, SMPX, MMAB, NDUFS3, MRPS18B, NDUFA8,
NDUFB6, SIRT3, ATP5MC1, NDUFB9, NDUFAF4, MRPL51, GHITM, CMC1, ATPAF1, COXFA4, MRPS21, EBAG9, VAPA, TMEM134, EIF2B5, COQ6, RPIA, DMAC2, SPATA24, COMMD3, ISCA1, LYSET, KGD4, NAXE, SFXN4,
ZNF511, TIMM21, ATP5PB, NDUFS2, CYCS, SCCPDH, TMEM50B, FH, SNRNP35, PSMC6, ECI2, MRFAP1L1, NDUFA10, TM2D3, SDHAF3, TPMT, COX6C, ATP5F1C, HMCES, TTC1, FAHD2A, UQCRH, C6orf136, TUFM, MICOS10,
AUH, PSME3IP1, NOAZFP, ATP5ME, SLC25A11, ERCC1, SMDT1, MRPS27, UQCRC2, NDUFA7, EIF1B, CHCHD4, MKRN2, MARCHF9, GNPAT, ECHS1, HCCS, MRPL39, DBI, MRPS33, ARL3, DYNLRB1, RP9, SNRNP25, IFTAP,
TSR2, OXA1L, MXI1, TACO1, UBE2B, ATP5MC2, FAHD2B, MRPL13, POLR2J, ACAA2, ZNF706, PCCB, CHMP2A, PABIR1, TOMM6, EMC6, CDIP1, ATP5F1D, AS3MT, NDUFS8, COQ2, DYNLL2, MRPS24, KRTCAP2, NDUFA5,
DTNBP1, DUSP22, MCEE, DCXR, MRPL58, RTN4IP1, BABAM2, SDHB, NDUFA1, CHCHD3, PMF1, COPS5, MRPS35, ATP5F1A, TMEM53, TAF7, MOCS2, NIT1, POLR2K, SMIM12, ABHD10, MRPL24, NFS1, REEP5, COPS6,
GOT2, SAMM50, ACAD8, DNAJA2, BCAT2, MRPL38, BCKDK, BAG1, MLX, NDUFA9, MTFR1L, NDUFAF6, SUMO3, NDUFA13, FXYD1, COPS4, NDUFAF7, DDX1, LYRM1, PSMC1, COQ3, ZSWIM7, ANKRD46, TSFM, FUNDC2,
PAIP1, SNAPIN, UBE2D1, CLDND1, CRLS1, RAB11B, MRPL34, GON7, RTRAF, PPP2R5A, PKIG, COX14, PPT2, RSAD1, ECI1, RIDA, RPP25L, COMMD1, ANAPC13, MTCP1, HAX1, ELOB, DLD, TMEM205, NUDT16L1
